p004
Homo sapiens, Harmonizome dataset GeneRIF Biological Term Annotations

Set type: biological term
Association: gene-biological term associations from literature-supported statements describing functions of genes
Measurement: association by literature curation

Genes (27):
- ACE (angiotensin I converting enzyme)
- APOE (apolipoprotein E)
- BCL2 (BCL2 apoptosis regulator)
- BTNL2 (butyrophilin like 2)
- CLDN5 (claudin 5)
- CRP (C-reactive protein)
- CYP2C9 (cytochrome P450 family 2 subfamily C member 9)
- CYP4F2 (cytochrome P450 family 4 subfamily F member 2)
- DCK (deoxycytidine kinase)
- EPOR (erythropoietin receptor)
- FHIT (fragile histidine triad diadenosine triphosphatase)
- GCLC (glutamate-cysteine ligase catalytic subunit)
- HIF1A (hypoxia inducible factor 1 subunit alpha)
- HTR2A (5-hydroxytryptamine receptor 2A)
- IGF1 (insulin like growth factor 1)
- IL10 (interleukin 10)
- IL6 (interleukin 6)
- MMP1 (matrix metallopeptidase 1)
- MMP3 (matrix metallopeptidase 3)
- MTHFR (methylenetetrahydrofolate reductase)
- MUC16 (mucin 16, cell surface associated)
- NRG1 (neuregulin 1)
- PPP1R1B (protein phosphatase 1 regulatory inhibitor subunit 1B)
- SPINK1 (serine peptidase inhibitor Kazal type 1)
- TLR9 (toll like receptor 9)
- VKORC1 (vitamin K epoxide reductase complex subunit 1)
- XPC (XPC complex subunit, DNA damage recognition and repair factor)
